Set: CLEC5A
Species: Homo sapiens
Database: Enrichr library BioPlex 2017
Set type: proteins that physically interact with the named protein or belong to its complex
Resource: http://bioplex.hms.harvard.edu/

Genes (15):
CHCHD6, ECSIT, CD276, TSPAN6, IMMT, REEP5, PTRH2, DPP9, TUBB1, MTX3, CST6, REEP6, DAD1, TMBIM6, PIGU
